Compound: stetaderm
Species: Homo sapiens
Database: Probes & Drugs

Targets (4):
- AMPC: biochemical pActivity 5.3
- HSD11B1 (hydroxysteroid 11-beta dehydrogenase 1): cellular pActivity 6.2
- AR (androgen receptor): biochemical pActivity 6.48
- HSD11B2 (hydroxysteroid 11-beta dehydrogenase 2): cellular pActivity 6.4
